5-Ddins
Homo sapiens, DSigDB

Evidence: ChEMBL activity

Targets (2):
- CYP2C9 (cytochrome P450 family 2 subfamily C member 9): AC50 630.96 nM; Potency 631.0 nM
- HSD17B10 (hydroxysteroid 17-beta dehydrogenase 10): Potency 39810.7 nM
